Organism: Homo sapiens
Source: ChEA3 tissue library, hematopoietic
Content: genes co-expressed with the factor in samples of this tissue

Co-expressed genes (300):
HOXA6, HOXA9, AC055876.1, HOXA10, HOXB3, PRDM8, RP1-20I3.3, FOSB, NKX2-3, TP53INP2, HOXA3, HOXA11, RNF220, MAP1LC3A, RP11-578F21.10, SIRPB3P, VIM, COL9A2, MYADM, JUND, MYO15B, GOLGA8N, GOLGA8M, HSH2D, BAHCC1,
RP11-26F2.2, OSBPL5, CT45A5, CCL23, CARD9, PBX3, CLEC11A, STAC3, RP11-1180F24.1, FOXC1, HOMER3, JUN, COL4A5, RP11-578F21.13, HDAC10, CCDC88B, CT45A3, HOXA4, SLC38A10, APOC4-APOC2, LPL, KCNE5, PARVG, AIFM3, KRT17P2,
MSI2, NCR2, PTAFR, ATP8B4, PPP1R15A, NKAPL, CTSG, KRTAP5-5, ZIM2, KRTAP5-7, RFX8, ARHGAP4, ZNF503, GS1-115G20.2, FOS, SKIDA1, LRCH4, HOXB8, HOXB1, CACNA2D4, CENPVL1, RP11-141O19.1, DMXL2, RGL2, CH507-42P11.8,
RP11-177A2.5, GOLGA8J, CFD, ARHGAP33, ACAP3, IRX5, IFT140, HTR7, FOSL2, PRL, SLC39A13, ANO8, PLXNB1, MEF2D, RHPN1, OR2L6P, ARTN, KLF4, RXFP2, ZHX3, SLC25A47P1, HOXB4, FLT3, FGF10, RP11-261B23.1,
MAN2B1, SLC75A1, RP11-745I13.1, ITGA7, DUSP10, D2HGDH, GOLGA8B, MLLT6, BHLHE41, KLF6, RP11-578F21.6, CCL1, CPXM1, HOXB6, AKAP17A, DPRXP1, RP3-431A14.4, KRT17P6, BMS1P7, NPHS2, SCUBE1, CSRNP1, CLIP2, HOXA2, ATG16L2,
PIWIL4, RPL9P3, MCL1, AP5B1, VSIR, SERTAD2, RP4-673D20.4, MATN4, HDAC5, MYO18A, ESYT2, RNASE2, BMI1, P2RX1, ELF4, RP11-423E7.1, GOLGA8S, STX16, TBC1D9B, INPPL1, SH2B1, SF1, MICAL1, EMC10, PDCD6IPP1,
CT45A10, ETS2, AHNAK, RRP12, HOXB2, SLC6A3, TENT5A, ARHGEF40, LTB4R2, PLD3, MBNL1, DNM1P32, BRINP2, RP11-566K19.5, SRGN, MAN2B2, HOXA7, NEU4, ATF6B, IDS, AGT, SYTL1, TP53I13, CCNL1, MIDN,
FIGNL2, SPNS2, EREG, CHPF2, PER1, MVB12B, NPEPL1, LPIN1, IRF2BP2, MRPS31P2, DUSP8P1, RIMKLBP1, ATP5PDP1, RP11-172F4.2, LVRN, TNFSF15, SFPQ, BTF3L4P3, IFFO2, RPL12, GNL1, ALDH3B1, ARMC12, KRT17P1, ZNF219,
AC093838.4, PLXNB2, TNFSF9, TRIB1, RPS7P2, RP11-1212A22.1, LENG8, ARGLU1, RTP5, FRAT1, FUT4, GOLGA8R, AK2, CPEB2, TRPM4, PABPC1L, MT-ND2, CNTROB, SIRT2, ARMH1, IER2, FBRS, CHRFAM7A, STING1, DUSP1,
OBSL1, ADPGK, C2, CICP14, ZXDC, PTGES3P4, FNBP1, MBD6, RP11-249L21.2, AHR, TSC22D3, RPS28P7, TNS3, FOXD4, HMGN1P37, H3-3B, PIK3R1, RP11-201K10.3, ANXA1, GAL3ST2, TRBV8-2, FES, PKD1P1, SLC38A12, ZNF256,
PTGER4, RALGDS, IRS2, MAN2C1, EMB, AHSA2P, HHEX, CBX4, CES1, RP11-488L18.4, RABEP2, PBXIP1, SCN9A, DNAJC4, LMNA, RASGRP2, CHMP1B, IGKV1-22, TUBGCP6, CHEK2P3, SLC25A29, IRX3, ARMC5, ZFP36, SPATA2L,
GAA, KDM2A, OS9, ACADVL, ZNF185, SSH3, NUFIP2, VAMP2, CDK9, GOLGA8A, LDLRAD2, RNF103, BMP1, DLG4, C11orf21, PARP4P3, SUGP2, FAM153A, TTLL3, PI4KAP1, GTF2F1, PCSK4, ADGRE5, RP11-19P22.10, BTG1

Transcription factor: HOXA5 (homeobox A5)
